Organism: Bos taurus
Source: Gene Ontology annotations
Aspect: biological process
Evidence codes: IBA biological aspect of ancestor; IEA electronic annotation

Genes annotated directly (4):
- TLR3 (toll like receptor 3): involved in, IEA
- TNIP2 (TNFAIP3 interacting protein 2): involved in, IBA; IEA
- UNC93B1 (unc-93 homolog B1, TLR signaling regulator): involved in, IBA; IEA
- TICAM1 (TIR domain containing adaptor molecule 1): involved in, IEA

GO term: toll-like receptor 3 signaling pathway
The series of molecular signals initiated by a ligand binding to the endolysosomal toll-like receptor 3.
Identifier: GO:0034138
Synonyms: TLR3 signaling pathway; toll-like receptor 3 signalling pathway
Parent terms: is a endolysosomal toll-like receptor signaling pathway
